PMC6964821-pbio.3000599.s008.xlsx-IR RAS ATV Fibroblast SASP-Unnamed 1 INSR
Homo sapiens, Enrichr library Rummagene kinases

Study: PMC6964821
Set type: gene sets mined from supplementary tables of open-access papers
Resource: https://rummagene.com/

Genes (179):
AARS1 ACTBL2 ACTN1 ACTN4 AGRN AHNAK AKR1A1 AKR1B1 ALCAM ALDOA ALDOC APP ARHGDIA BASP1 BGN C1S C3 CALD1 CALM1 CALR CALU CAP1 CD44 CLEC11A CLIC1
COL12A1 COL6A1 COL6A2 COL6A3 COPA CORO1C COTL1 CST3 CTHRC1 CTSB CTSD CTSZ CXCL1 CXCL2 CXCL3 DPYSL2 ECM1 EEF2 EFEMP2 EIF4A1 EMILIN1 ENO1 ENO3 EZR FBN1
FKBP10 FKBP1A FKBP1C FLNA FLNB FLNC FN1 GANAB GAPDH GDF15 GDI2 GLO1 GPI GSN GSTO1 GSTP1 HEXA HEXB HMGA1 HMGB1 HNRNPA2B1 HSP90AA1 HSP90AA4P HSP90AB1 HSP90AB3P
HSP90B1 HSP90B2P HSPA5 HSPA8 HSPE1 HSPG2 IGF2 IGFBP2 IGFBP3 IGFBP4 IGFBP5 IGFBP7 IQGAP1 KRT10 KRT2 LAMB1 LASP1 LDHA LDHB LGALS1 LGALS3BP LMNA LOXL2 LTBP1 MDH1
MDH2 MIF MMP1 MMP2 MRC2 MSN MYDGF MYH9 MYL6 NID2 NME1-NME2 NME2 NME2P1 NPC2 NPM1 NUCB1 P4HB PARK7 PDIA3 PDLIM1 PEBP1 PFN1 PGAM1 PGAM4 PGK1
PKM PLEC PLOD1 PLOD2 PLOD3 PLS3 POSTN PPIA PPIB PRCP PRDX1 PRDX2 PRDX6 PRKCSH PSAP PSMA3 PSMB6 PSME1 PTX3 PXDN QSOX1 RCN1 S100A11 SERPINE1 SERPING1
SERPINH1 SH3BGRL3 SOD1 STC1 TAGLN TAGLN2 TALDO1 TBCA TGFBI THBS1 TIMP1 TIMP2 TKT TLN1 TNC TPD52L2 TPI1 TPM2 TXNRD1 UCHL1 VASN VCAN VCL VIM WDR1
YWHAB YWHAE YWHAQ YWHAZ
